microRNA set: AP000695.4
Species: Homo sapiens
Database: miEAA, NPInter mature

microRNAs (1):
hsa-miR-106a-3p
